Negative Regulation of Cell Communication (GO:0010648)
Homo sapiens, Enrichr library GO Biological Process 2026

Set type: genes annotated to a Gene Ontology biological process
Resource: http://www.geneontology.org/

Genes (24):
IGFBP3, LIF, VHL, HHIP, MPIG6B, UBASH3B, SRMS, OPRM1, IL1B, FGF23, NLRP12, BRAP, ERBB3, KIF26A, IL11, ADIPOQ, SOCS2, OSM, ACVR1, PTPN1, INPP5D, GLRA1, GRP, SOCS5
